GO term: double-strand break repair via alternative nonhomologous end joining
Species: Danio rerio
Database: Gene Ontology annotations
Description: An instance of double-strand break repair via nonhomologous end joining that is independent of factors important for V(D)J recombination (as opposed to classical nonhomologous end joining). It often results in a deletion with microhomology (i.e. 5-25bp homology) at the repair junction. Among different subclasses of nonhomologous end joining (NHEJ), alternative NHEJ appears to play a significant role in the etiology of mutations that arise during cancer development and treatment.
Identifier: GO:0097681
Synonyms: double-strand break repair via microhomology-mediated end joining
Parent terms: is a double-strand break repair via nonhomologous end joining
Aspect: biological process
Evidence codes: IEA electronic annotation; IMP mutant phenotype

Genes annotated directly (2):
- lig3 (DNA ligase 3): acts upstream of or within, IMP PMID:26318124 | involved in, IEA
- polq (polymerase (DNA directed), theta): involved in, IEA
